Glucose-Alanine Cycle
Mus musculus, SMPDB, Enrichment Map gene sets

Identifier: SMP0000127
Note: members projected from human orthologs

Genes (8):
- Glud1 (glutamate dehydrogenase 1)
- Gpt (glutamic pyruvic transaminase, soluble)
- Gpt2 (glutamic pyruvate transaminase (alanine aminotransferase) 2)
- Slc1a4 (solute carrier family 1 (glutamate/neutral amino acid transporter), member 4)
- Slc25a22 (solute carrier family 25 (mitochondrial carrier, glutamate), member 22)
- Slc2a2 (solute carrier family 2 (facilitated glucose transporter), member 2)
- Slc2a4 (solute carrier family 2 (facilitated glucose transporter), member 4)
- Slc38a4 (solute carrier family 38, member 4)
